DMRT3 (doublesex and mab-3 related transcription factor 3)
Homo sapiens, DoRothEA, low-confidence levels D and E

Confidence scale: A (highest, curated) to E (lowest, predicted from motifs or co-expression)

Confidence E, positive mode of regulation (468):
TANGO6, LRIT3, MCOLN3, COLGALT2, SPACA1, TANC1, ZSCAN22, PTMA, DPY19L3, NOTCH3, SMARCE1, CYP26B1, KANK1, DNAJC28, MON1A, CLEC4D, SSX2IP, FGD3, CHGA, EMX2, BTAF1, OTUD7B, CAPNS2, FCRL3, COP1,
CSN3, CTDSPL2, C6orf136, TAS2R3, MYH7B, PPDPFL, NCAPG2, TSPAN1, PRB1, LSM12, CD34, CENPB, DYNAP, PPP1R21, SORBS2, SYBU, KRTAP4-12, ADAP1, HOXC11, CRLS1, GYPC, DEFB107B, SPATA12, PIK3C2G, CANX,
KRTAP8-1, PCDH9, SLC23A2, VPS45, OR5P3, GBP1, RARB, CHMP7, CLDN25, ADGRL4, CPE, ZP4, LIMCH1, RNF111, SLC22A10, SPINK14, BAAT, ST3GAL3, DENND2B, DDB1, ZNF75A, MUC4, RUFY3, MNS1, NRCAM,
MAPK8, SMCR8, ABI2, ZNF322, SLC25A38, TCF4, PLEKHA1, SPEF2, MEF2B, QSER1, NBPF15, PCDH15, SULF1, SSMEM1, ATAD5, OTOR, CHN1, CST9L, PDE4DIP, PRKCI, TMEM106B, OR2A25, SMLR1, OSBPL10, HRG,
ATP12A, FCRL1, SHOX2, TMPRSS11F, CPNE3, ATP11C, TXNRD1, LRRC49, SYK, SELENOP, SUOX, NEBL, KRTAP9-4, SIX6, LIG1, PCDHGA8, BTBD8, BMAL2, OR2M4, CADPS, DPY19L4, ARHGAP21, NLRC5, ADAM29, RUBCN,
INTS13, DZIP3, OSR2, ACSM2A, C11orf58, UTY, OR5J2, HELZ, TNIK, INSM1, CLSTN2, YIF1B, PPHLN1, ZP1, TIMD4, PHACTR3, PLA2G5, GNG10, OR5K4, SACS, ZNF329, VPS33A, DOP1B, ARL14EPL, STAT4,
ATAD2B, CCDC169, P2RY12, SMAD7, TBCK, DIRC1, CFAP61, BPIFA1, GALNT17, ZCCHC3, HOXD10, PAM, TEX10, SH2B3, TLE3, ADAM10, PMM2, IL18RAP, CPEB1, HOXD13, ADRA2A, SPATA31D1, ST7, TTC3, DHRS11,
RIMS1, ARID1A, CFAP45, KCNIP4, ABCC11, CUL9, ARMC1, RAI2, PDE1A, TPO, JUP, BAG3, CIMAP1D, IVNS1ABP, HMGCS2, HSFY2, MAP4K4, VPS13C, CHI3L1, IL36G, DEFB129, HOXB9, ABT1, DNAJB13, IBTK,
TEX56P, SEPSECS, MYCBP2, CCDC169-SOHLH2, ALOX12, MRO, ABCA13, NPIPB5, DCAF6, ZNF638, SLC25A31, AWAT2, FEZF2, TRAPPC8, ZMAT1, ASB10, GCOM1, RFLNA, NR0B1, KCNA5, KRTAP4-6, RARRES1, IRF2BPL, SLC36A1, DRAM1,
MBNL1, SLC24A4, ASNS, INPP4B, GOLGA2, KRT82, RBAK-RBAKDN, ARHGEF28, ACSM3, SLC1A6, SCAMP1, MIMS1, TAS2R50, EYS, RNLS, IGIP, DLX6, BDH1, TIAM2, AVPR1A, CCDC66, ARHGAP42, HTR2B, KIZ, MTMR11,
TZMP1, EBF2, CCDC158, DRG1, NOL4, MIER3, FAM217A, GOLT1B, HARS1, DOCK11, ZSCAN5A, TAS2R8, CEP97, FRMD6, MTDH, OR13C2, ESAM, ABCA12, DHX32, PRRX1, OR51F1, RNF217, TEX46, FKBP15, FOXP1,
TPTE2, ZNF732, NUDT12, OLIG1, NPIPB9, OTOP2, POLI, CYP4F2, STK3, DMD, ZNF595, ARHGAP25, OR6T1, SYTL4, MAP10, STING1, LDLRAD2, CD207, MAP3K13, ZNF202, HBG2, NKD2, TBR1, LCE3D, PITX1,
ADAMTS19, VPS33B, SEMG2, ALDH7A1, GCK, TLR6, HEATR6, IL10RB, WDFY4, DLX5, SKAP2, GCNT1, FHL2, MORN5, SPZ1, CHMP1B, SEPTIN10, CLRN1, ECT2, DONSON, CENPBD1P, RAET1L, HCRTR2, KRT1, SCGB2A1,
CA1, CRNKL1, ANKRD52, CCDC7, OR13D1, NADSYN1, CIBAR1, TMEM232, CAGE1, UNC80, RANGAP1, GARIN6, TPK1, SERPINE3, RMND5B, MMP8, COIL, RPGRIP1, BATF2, BMX, TGFBR3, ADCY2, ERC2, CACNA1C, ZNF354A,
SYT14, SALL3, COL6A3, ZNF598, MEIOB, UNC93A, PCDHGB4, NATD1, CDH18, DAPK3, HOXC13, DDX43, NRG1, SPATA16, PKN2, LCE2A, SCART1, CNTNAP3B, ASPH, PHF3, NPIPB3, CYP2C18, CC2D2A, RPL10L, OXR1,
TBX18, CCNE2, TRPV6, FBXW7, SEM1, ENOX1, EGFLAM, EML5, SPRR2D, LAMTOR1, C1orf185, CYTH4, PGR, TRPV4, FAM153B, LHX6, OR1J2, ERCC6L2, COL24A1, MAP3K8, ZNF17, RESP18, RSF1, NTF3, KLHL4,
KIAA0408, MED24, NETO1, OR2A14, NPIPB6, SPMIP9, FAM153A, BPIFB2, HERC4, LRP1, KRTAP1-4, KRT32, CD53, PNLIP, FRYL, CCM2L, TNFRSF21, CAST, OR5T1, PI4K2B, EPHX4, DMRT2, ZNF75D, IRAG1, CYP2C19,
SYNRG, ASB4, MROH2A, RSRP1, USP33, NUP43, ZMYM2, CDIN1, GET1, KRTAP3-2, RACK1, DMRT1, NEK4, TGM7, DCC, CPM, NOTCH2, MYPN, GSS, HLA-E, KRTAP1-3, TMTC1, CLEC2B, ALPK1, ZFR,
DYRK4, DEFA6, ZNF839, NPIPB13, MYO16, TC2N, IGFL1, ZNF449, GTSF1L, KLHL12, KCNMA1, YBX3, NLGN3, C1QTNF9B, ZNF219, CCSER1, TEX9, MECOM
